# protein secretion

Organism: Xenopus tropicalis
Source: Gene Ontology annotations
Aspect: biological process
Evidence codes: IBA biological aspect of ancestor; IEA electronic annotation

The controlled release of proteins from a cell.

Genes annotated directly (1):
- erp29 (endoplasmic reticulum protein 29): acts upstream of or within, IEA

Genes annotated directly: involved in, IBA (10):
tvp23a, tvp23b, copg2, mia3, mon1a, tmem167a, tango6, copg1, mia2, tango2

Further genes annotated to more specific terms (11):
fam3b hnf1a hnf1b mafa nagpa porcn ptprn ptprn2 selenot slc30a8 wls

Identifier: GO:0009306
Parent terms: is a protein transport; is a secretion by cell; is a establishment of protein localization to extracellular region; is a protein localization to extracellular region
Child terms with annotated genes: insulin secretion (8); secretion of lysosomal enzymes (1); Wnt protein secretion (2)
